Organism: Homo sapiens
Source: miEAA, GO Annotations indirect mature

microRNAs (654):
hsa-let-7b-5p hsa-miR-1-3p hsa-miR-101-5p hsa-miR-103a-3p hsa-miR-106b-5p hsa-miR-107 hsa-miR-10a-3p hsa-miR-10a-5p hsa-miR-1179 hsa-miR-1197 hsa-miR-1200 hsa-miR-1207-5p hsa-miR-122-3p hsa-miR-122-5p hsa-miR-1226-3p hsa-miR-1234-3p hsa-miR-1236-3p hsa-miR-1237-3p hsa-miR-124-3p hsa-miR-1244 hsa-miR-1247-3p hsa-miR-1248 hsa-miR-1250-3p hsa-miR-1255a hsa-miR-1255b-5p
hsa-miR-1256 hsa-miR-125a-5p hsa-miR-125b-2-3p hsa-miR-126-5p hsa-miR-1265 hsa-miR-1266-5p hsa-miR-1267 hsa-miR-1271-3p hsa-miR-1273h-5p hsa-miR-1275 hsa-miR-1281 hsa-miR-1288-5p hsa-miR-129-1-3p hsa-miR-129-2-3p hsa-miR-129-5p hsa-miR-1292-5p hsa-miR-1297 hsa-miR-1299 hsa-miR-1301-5p hsa-miR-1303 hsa-miR-1304-3p hsa-miR-1306-5p hsa-miR-1307-3p hsa-miR-130a-3p hsa-miR-130b-3p
hsa-miR-130b-5p hsa-miR-132-3p hsa-miR-1321 hsa-miR-1343-5p hsa-miR-139-3p hsa-miR-140-3p hsa-miR-141-5p hsa-miR-142-5p hsa-miR-143-3p hsa-miR-143-5p hsa-miR-146a-5p hsa-miR-146b-5p hsa-miR-1470 hsa-miR-148a-3p hsa-miR-149-3p hsa-miR-150-5p hsa-miR-152-3p hsa-miR-153-5p hsa-miR-154-5p hsa-miR-15a-5p hsa-miR-15b-5p hsa-miR-16-5p hsa-miR-17-3p hsa-miR-17-5p hsa-miR-181a-2-3p
hsa-miR-181a-5p hsa-miR-1827 hsa-miR-183-5p hsa-miR-185-3p hsa-miR-185-5p hsa-miR-186-3p hsa-miR-187-5p hsa-miR-188-5p hsa-miR-18a-3p hsa-miR-18b-3p hsa-miR-1909-5p hsa-miR-1910-3p hsa-miR-1915-3p hsa-miR-192-3p hsa-miR-192-5p hsa-miR-193a-3p hsa-miR-193b-3p hsa-miR-195-5p hsa-miR-1976 hsa-miR-203a-3p hsa-miR-203b-3p hsa-miR-204-3p hsa-miR-204-5p hsa-miR-205-5p hsa-miR-208a-3p
hsa-miR-208b-3p hsa-miR-20a-5p hsa-miR-20b-3p hsa-miR-20b-5p hsa-miR-21-5p hsa-miR-211-5p hsa-miR-2113 hsa-miR-2115-3p hsa-miR-2115-5p hsa-miR-214-3p hsa-miR-214-5p hsa-miR-215-5p hsa-miR-216b-3p hsa-miR-218-5p hsa-miR-219a-5p hsa-miR-219b-3p hsa-miR-221-3p hsa-miR-222-3p hsa-miR-223-5p hsa-miR-224-5p hsa-miR-2276-5p hsa-miR-2277-3p hsa-miR-2278 hsa-miR-2355-3p hsa-miR-2355-5p
hsa-miR-24-3p hsa-miR-2467-5p hsa-miR-25-3p hsa-miR-25-5p hsa-miR-2682-3p hsa-miR-2682-5p hsa-miR-26a-5p hsa-miR-26b-5p hsa-miR-27b-3p hsa-miR-297 hsa-miR-298 hsa-miR-299-3p hsa-miR-29b-3p hsa-miR-301a-3p hsa-miR-301b-3p hsa-miR-302a-3p hsa-miR-302b-3p hsa-miR-302b-5p hsa-miR-302c-3p hsa-miR-302d-3p hsa-miR-302d-5p hsa-miR-302e hsa-miR-3074-5p hsa-miR-30a-3p hsa-miR-30a-5p
hsa-miR-30b-3p hsa-miR-30b-5p hsa-miR-30c-1-3p hsa-miR-30c-2-3p hsa-miR-30c-5p hsa-miR-30d-3p hsa-miR-30d-5p hsa-miR-30e-3p hsa-miR-30e-5p hsa-miR-3121-3p hsa-miR-3121-5p hsa-miR-3122 hsa-miR-3127-3p hsa-miR-3127-5p hsa-miR-3135b hsa-miR-3137 hsa-miR-3145-5p hsa-miR-3148 hsa-miR-3150a-3p hsa-miR-3150b-3p hsa-miR-3151-5p hsa-miR-3157-3p hsa-miR-3160-3p hsa-miR-3175 hsa-miR-3180-5p
hsa-miR-3182 hsa-miR-3183 hsa-miR-3188 hsa-miR-3191-5p hsa-miR-3192-5p hsa-miR-32-5p hsa-miR-3200-3p hsa-miR-320a-3p hsa-miR-320b hsa-miR-320c hsa-miR-320d hsa-miR-323a-3p hsa-miR-324-3p hsa-miR-326 hsa-miR-329-3p hsa-miR-330-5p hsa-miR-335-5p hsa-miR-33a-3p hsa-miR-33a-5p hsa-miR-33b-3p hsa-miR-340-5p hsa-miR-342-3p hsa-miR-34a-5p hsa-miR-34b-3p hsa-miR-34b-5p
hsa-miR-34c-5p hsa-miR-3611 hsa-miR-3612 hsa-miR-3613-3p hsa-miR-3614-5p hsa-miR-3617-5p hsa-miR-362-3p hsa-miR-363-3p hsa-miR-363-5p hsa-miR-3650 hsa-miR-3652 hsa-miR-3655 hsa-miR-3658 hsa-miR-3659 hsa-miR-365a-3p hsa-miR-365b-3p hsa-miR-3664-3p hsa-miR-3664-5p hsa-miR-3666 hsa-miR-367-3p hsa-miR-367-5p hsa-miR-3675-3p hsa-miR-3685 hsa-miR-3686 hsa-miR-3689a-3p
hsa-miR-3689b-3p hsa-miR-3689c hsa-miR-3689d hsa-miR-3714 hsa-miR-372-3p hsa-miR-373-3p hsa-miR-374a-5p hsa-miR-374b-5p hsa-miR-377-5p hsa-miR-378a-3p hsa-miR-378a-5p hsa-miR-378j hsa-miR-383-3p hsa-miR-384 hsa-miR-3909 hsa-miR-3910 hsa-miR-3913-5p hsa-miR-3919 hsa-miR-3922-5p hsa-miR-3924 hsa-miR-3925-5p hsa-miR-3929 hsa-miR-3941 hsa-miR-3944-5p hsa-miR-3973
hsa-miR-3975 hsa-miR-3977 hsa-miR-424-5p hsa-miR-4257 hsa-miR-4260 hsa-miR-4279 hsa-miR-4282 hsa-miR-4283 hsa-miR-4284 hsa-miR-4289 hsa-miR-4295 hsa-miR-4302 hsa-miR-4303 hsa-miR-4306 hsa-miR-4311 hsa-miR-432-5p hsa-miR-4323 hsa-miR-4324 hsa-miR-4325 hsa-miR-4418 hsa-miR-4423-5p hsa-miR-4429 hsa-miR-4430 hsa-miR-4433a-3p hsa-miR-4433b-5p
hsa-miR-4436b-3p hsa-miR-4438 hsa-miR-4443 hsa-miR-4445-5p hsa-miR-4446-5p hsa-miR-4447 hsa-miR-4455 hsa-miR-4465 hsa-miR-4469 hsa-miR-4471 hsa-miR-4472 hsa-miR-4473 hsa-miR-4477a hsa-miR-4477b hsa-miR-4478 hsa-miR-4482-3p hsa-miR-4484 hsa-miR-4487 hsa-miR-4489 hsa-miR-4495 hsa-miR-449a hsa-miR-449b-5p hsa-miR-449c-5p hsa-miR-4503 hsa-miR-450a-1-3p
hsa-miR-450a-2-3p hsa-miR-450b-3p hsa-miR-4518 hsa-miR-451b hsa-miR-4524b-3p hsa-miR-4534 hsa-miR-454-3p hsa-miR-455-3p hsa-miR-4632-5p hsa-miR-4638-5p hsa-miR-4639-3p hsa-miR-4644 hsa-miR-4646-3p hsa-miR-4646-5p hsa-miR-4649-3p hsa-miR-4652-3p hsa-miR-4653-3p hsa-miR-4665-5p hsa-miR-4666a-5p hsa-miR-4667-3p hsa-miR-4667-5p hsa-miR-4668-3p hsa-miR-4668-5p hsa-miR-4682 hsa-miR-4687-5p
hsa-miR-4693-3p hsa-miR-4698 hsa-miR-4699-3p hsa-miR-4700-5p hsa-miR-4701-5p hsa-miR-4704-3p hsa-miR-4708-5p hsa-miR-4710 hsa-miR-4713-3p hsa-miR-4714-3p hsa-miR-4722-3p hsa-miR-4722-5p hsa-miR-4723-3p hsa-miR-4726-3p hsa-miR-4728-5p hsa-miR-4729 hsa-miR-4731-3p hsa-miR-4731-5p hsa-miR-4739 hsa-miR-4743-3p hsa-miR-4753-5p hsa-miR-4755-5p hsa-miR-4756-3p hsa-miR-4756-5p hsa-miR-4757-5p
hsa-miR-4763-3p hsa-miR-4764-5p hsa-miR-4768-3p hsa-miR-4770 hsa-miR-4772-3p hsa-miR-4782-3p hsa-miR-4782-5p hsa-miR-4784 hsa-miR-4789-3p hsa-miR-4800-5p hsa-miR-4801 hsa-miR-4804-3p hsa-miR-484 hsa-miR-485-5p hsa-miR-490-3p hsa-miR-491-3p hsa-miR-491-5p hsa-miR-492 hsa-miR-495-3p hsa-miR-496 hsa-miR-497-5p hsa-miR-498-5p hsa-miR-499a-5p hsa-miR-5004-5p hsa-miR-5006-3p
hsa-miR-5006-5p hsa-miR-5009-3p hsa-miR-501-5p hsa-miR-502-3p hsa-miR-502-5p hsa-miR-503-5p hsa-miR-504-3p hsa-miR-506-3p hsa-miR-508-3p hsa-miR-5089-5p hsa-miR-509-3-5p hsa-miR-509-5p hsa-miR-511-3p hsa-miR-512-3p hsa-miR-515-3p hsa-miR-516a-3p hsa-miR-516b-3p hsa-miR-516b-5p hsa-miR-5186 hsa-miR-518a-5p hsa-miR-518c-5p hsa-miR-5190 hsa-miR-5193 hsa-miR-5195-5p hsa-miR-519a-3p
hsa-miR-519b-3p hsa-miR-519c-3p hsa-miR-519d-3p hsa-miR-519e-3p hsa-miR-520a-3p hsa-miR-520a-5p hsa-miR-520b-3p hsa-miR-520c-3p hsa-miR-520d-3p hsa-miR-520e-3p hsa-miR-520f-3p hsa-miR-525-5p hsa-miR-526b-5p hsa-miR-527 hsa-miR-544b hsa-miR-545-5p hsa-miR-548a-3p hsa-miR-548an hsa-miR-548ar-3p hsa-miR-548av-3p hsa-miR-548av-5p hsa-miR-548aw hsa-miR-548az-3p hsa-miR-548c-3p hsa-miR-548e-3p
hsa-miR-548e-5p hsa-miR-548f-3p hsa-miR-548k hsa-miR-548u hsa-miR-548v hsa-miR-550a-3-5p hsa-miR-550a-5p hsa-miR-551b-5p hsa-miR-552-5p hsa-miR-5571-3p hsa-miR-5572 hsa-miR-558 hsa-miR-5582-3p hsa-miR-5582-5p hsa-miR-5583-3p hsa-miR-5585-3p hsa-miR-5586-3p hsa-miR-5588-3p hsa-miR-5589-5p hsa-miR-5590-3p hsa-miR-5591-3p hsa-miR-561-3p hsa-miR-561-5p hsa-miR-567 hsa-miR-568
hsa-miR-5688 hsa-miR-5690 hsa-miR-5692a hsa-miR-5693 hsa-miR-5695 hsa-miR-5698 hsa-miR-5699-5p hsa-miR-5700 hsa-miR-5701 hsa-miR-5706 hsa-miR-574-5p hsa-miR-577 hsa-miR-578 hsa-miR-586 hsa-miR-590-3p hsa-miR-591 hsa-miR-603 hsa-miR-605-5p hsa-miR-6083 hsa-miR-6086 hsa-miR-6088 hsa-miR-6128 hsa-miR-6132 hsa-miR-6134 hsa-miR-615-3p
hsa-miR-623 hsa-miR-627-3p hsa-miR-627-5p hsa-miR-633 hsa-miR-636 hsa-miR-637 hsa-miR-638 hsa-miR-641 hsa-miR-642a-3p hsa-miR-642a-5p hsa-miR-642b-3p hsa-miR-643 hsa-miR-6499-3p hsa-miR-650 hsa-miR-6500-3p hsa-miR-6501-5p hsa-miR-6502-5p hsa-miR-6504-3p hsa-miR-6507-3p hsa-miR-6509-3p hsa-miR-651-3p hsa-miR-6511a-5p hsa-miR-6513-3p hsa-miR-6513-5p hsa-miR-6514-3p
hsa-miR-6514-5p hsa-miR-6515-5p hsa-miR-6516-5p hsa-miR-658 hsa-miR-660-3p hsa-miR-660-5p hsa-miR-665 hsa-miR-670-5p hsa-miR-6721-5p hsa-miR-6727-3p hsa-miR-6728-5p hsa-miR-6731-5p hsa-miR-6735-5p hsa-miR-6741-3p hsa-miR-6742-5p hsa-miR-6744-3p hsa-miR-6744-5p hsa-miR-6745 hsa-miR-6747-3p hsa-miR-6751-5p hsa-miR-6752-3p hsa-miR-6752-5p hsa-miR-6756-3p hsa-miR-6758-5p hsa-miR-676-3p
hsa-miR-676-5p hsa-miR-6763-5p hsa-miR-6764-3p hsa-miR-6764-5p hsa-miR-6766-3p hsa-miR-6768-3p hsa-miR-6769a-3p hsa-miR-6769b-3p hsa-miR-6770-5p hsa-miR-6772-3p hsa-miR-6777-3p hsa-miR-6778-3p hsa-miR-6779-3p hsa-miR-6779-5p hsa-miR-6780a-5p hsa-miR-6781-3p hsa-miR-6785-5p hsa-miR-6788-5p hsa-miR-6791-3p hsa-miR-6792-5p hsa-miR-6794-3p hsa-miR-6796-5p hsa-miR-6799-5p hsa-miR-6803-5p hsa-miR-6804-5p
hsa-miR-6808-5p hsa-miR-6811-3p hsa-miR-6812-3p hsa-miR-6813-3p hsa-miR-6823-5p hsa-miR-6824-3p hsa-miR-6825-5p hsa-miR-6829-3p hsa-miR-6830-5p hsa-miR-6832-3p hsa-miR-6835-5p hsa-miR-6836-3p hsa-miR-6836-5p hsa-miR-6838-5p hsa-miR-6839-5p hsa-miR-6840-3p hsa-miR-6842-5p hsa-miR-6844 hsa-miR-6847-3p hsa-miR-6847-5p hsa-miR-6851-5p hsa-miR-6852-3p hsa-miR-6852-5p hsa-miR-6856-5p hsa-miR-6866-3p
hsa-miR-6867-5p hsa-miR-6868-3p hsa-miR-6869-5p hsa-miR-6879-5p hsa-miR-6881-5p hsa-miR-6883-5p hsa-miR-6884-5p hsa-miR-6885-3p hsa-miR-6888-5p hsa-miR-6890-3p hsa-miR-6892-3p hsa-miR-6893-5p hsa-miR-6894-5p hsa-miR-7-1-3p hsa-miR-7-2-3p hsa-miR-7-5p hsa-miR-7106-3p hsa-miR-7106-5p hsa-miR-7107-5p hsa-miR-7109-5p hsa-miR-7110-3p hsa-miR-7110-5p hsa-miR-7151-3p hsa-miR-7151-5p hsa-miR-7152-5p
hsa-miR-7153-5p hsa-miR-7159-3p hsa-miR-7160-5p hsa-miR-7161-5p hsa-miR-7162-5p hsa-miR-744-3p hsa-miR-744-5p hsa-miR-759 hsa-miR-760 hsa-miR-765 hsa-miR-769-3p hsa-miR-7703 hsa-miR-7843-5p hsa-miR-7844-5p hsa-miR-7851-3p hsa-miR-7855-5p hsa-miR-7856-5p hsa-miR-7975 hsa-miR-7977 hsa-miR-8054 hsa-miR-8059 hsa-miR-8064 hsa-miR-8071 hsa-miR-8081 hsa-miR-8082
hsa-miR-8085 hsa-miR-8087 hsa-miR-8089 hsa-miR-8485 hsa-miR-873-3p hsa-miR-875-3p hsa-miR-877-3p hsa-miR-885-5p hsa-miR-887-5p hsa-miR-888-5p hsa-miR-891a-3p hsa-miR-9-3p hsa-miR-9-5p hsa-miR-922 hsa-miR-924 hsa-miR-92a-2-5p hsa-miR-92a-3p hsa-miR-92b-3p hsa-miR-93-3p hsa-miR-93-5p hsa-miR-937-5p hsa-miR-939-5p hsa-miR-940 hsa-miR-942-5p hsa-miR-944
hsa-miR-95-5p hsa-miR-98-5p hsa-miR-99a-5p hsa-miR-99b-3p

microRNA set: O-glycan processing (GO:0016266)
